# smooth endoplasmic reticulum

Organism: Rattus norvegicus
Source: Gene Ontology annotations
Aspect: cellular component
Evidence codes: IBA biological aspect of ancestor; IDA direct assay; IEA electronic annotation; ISO sequence orthology; ISS sequence or structural similarity

The smooth endoplasmic reticulum (smooth ER or SER) has no ribosomes attached to it. The smooth ER is the recipient of the proteins synthesized in the rough ER. Those proteins to be exported are passed to the Golgi complex, the resident proteins are returned to the rough ER and the lysosomal proteins after phosphorylation of their mannose residues are passed to the lysosomes. Glycosylation of the glycoproteins also continues. The smooth ER is the site of synthesis of lipids, including the phospholipids. The membranes of the smooth ER also contain enzymes that catalyze a series of reactions to detoxify both lipid-soluble drugs and harmful products of metabolism. Large quantities of certain compounds such as phenobarbital cause an increase in the amount of the smooth ER.

Genes annotated directly (22):
- Akr7a2 (aldo-keto reductase family 7, member A2): located in, IDA PMID:12071861
- App (amyloid beta precursor protein): located in, IEA
- Aqp8 (aquaporin 8): located in, ISS; ISO
- Calr (calreticulin): located in, IDA PMID:22665516
- Canx (calnexin): located in, IDA PMID:22665516
- Dmtn (dematin actin binding protein): located in, IEA
- Dnajc3 (DnaJ heat shock protein family (Hsp40) member C3): located in, IDA PMID:22665516
- Erp29 (endoplasmic reticulum protein 29): located in, IDA PMID:22665516
- Hsp90b1 (heat shock protein 90 beta family member 1): located in, IDA PMID:22665516
- Hspa5 (heat shock protein family A (Hsp70) member 5): located in, IDA PMID:22665516
- Hyou1 (hypoxia up-regulated 1): located in, IDA PMID:22665516
- Myo5a (myosin VA): is active in, ISO
- Pdia3 (protein disulfide isomerase family A, member 3): located in, IDA PMID:22665516; IEA
- Pdia4 (protein disulfide isomerase family A, member 4): located in, IDA PMID:22665516; IEA
- Pdia6 (protein disulfide isomerase family A, member 6): located in, IDA PMID:22665516
- Ppib (peptidylprolyl isomerase B): located in, IDA PMID:22665516
- Prdx4 (peroxiredoxin 4): located in, IDA PMID:22665516
- Psen1 (presenilin 1): located in, IEA; ISO
- Rtn1 (reticulon 1): located in, IDA PMID:23454728
- Ryr1 (ryanodine receptor 1): is active in, IBA | located in, ISO
- Ryr2 (ryanodine receptor 2): is active in, IBA | located in, IEA; ISO
- Syvn1 (synoviolin 1): located in, IEA; ISO

Genes annotated directly: located in, ISO (6):
Gabarap, Jph4, Kcnn2, Mapk8ip3, Rpl10, Th

Further genes annotated to more specific terms (8):
- Aldob (aldolase, fructose-bisphosphate B)
- Ftcd (formimidoyltransferase cyclodeaminase)
- Itpr1 (inositol 1,4,5-trisphosphate receptor, type 1)
- Napepld (N-acyl phosphatidylethanolamine phospholipase D)
- Pgrmc1 (progesterone receptor membrane component 1)
- Stx17 (syntaxin 17)
- Svip (small VCP interacting protein)
- Ttyh1 (tweety family member 1)

Identifier: GO:0005790
Synonyms: SER; smooth ER
Parent terms: is a endoplasmic reticulum
Child terms with annotated genes: smooth endoplasmic reticulum membrane (9)
